Organism: Homo sapiens
Source: Harmonizome dataset GeneRIF Biological Term Annotations
Set type: biological term
Association: gene-biological term associations from literature-supported statements describing functions of genes
Measurement: association by literature curation

Genes (14):
KL, C1QBP, G6PC2, GPT, C1QTNF7, HP, TTR, ABCA2, FMR1, HSP90AA1, MUTYH, PPARG, TCOF1, MTHFR

Set: meet
